# oxidative demethylation

Organism: Macaca mulatta
Source: Gene Ontology annotations
Aspect: biological process
Evidence codes: IBA biological aspect of ancestor; IEA electronic annotation

The process of removing one or more methyl groups from a molecule, involving the oxidation (i.e. electron loss) of one or more atoms in the substrate.

Genes annotated directly (4):
- CYP1A2 (cytochrome P450 family 1 subfamily A member 2): involved in, IEA
- CYP3A43 (cytochrome P450 family 3 subfamily A member 43): involved in, IEA; IBA
- CYP2C18 (cytochrome P450 family 2 subfamily C member 18): involved in, IEA
- CYP3A4 (cytochrome P450 3A64): involved in, IBA

Further genes annotated to more specific terms (3):
- ALKBH1 (alkB homolog 1, histone H2A dioxygenase)
- ALKBH7 (alkB homolog 7)
- JMJD6 (jumonji domain containing 6, arginine demethylase and lysine hydroxylase)

Identifier: GO:0070989
Parent terms: is a demethylation
Child terms with annotated genes: oxidative RNA demethylation (3)
